Set: Other and unspecified coagulation defects
Species: Homo sapiens
Database: Enrichr library PheWeb 2019
Set type: genes mapped to variants associated with a trait
Resource: http://pheweb.sph.umich.edu/

Genes (22):
AC011294.3, BACE2, CNTLN, CYLC2, DGAT2L6, FUT8, GAP43, GUCA2A, GUCA2B, HIVEP3, JAKMIP1, KCNT2, MDGA2, NOTCH4, PRKCE, RASSF8, SCN8A, SEMA3C, SMC2, TLN2, TRIM9, ZNF521
